Organism: Saccharomyces cerevisiae S288C
Source: Gene Ontology annotations
Aspect: cellular component
Evidence codes: IDA direct assay; IPI physical interaction

Genes annotated directly (2):
- IDH1: part of, IDA PMID:16884682; IPI PMID:18256028
- IDH2: part of, IDA PMID:16884682; IPI PMID:18256028

GO term: isocitrate dehydrogenase complex (NAD+)
Complex that possesses isocitrate dehydrogenase (NAD+) activity.
Identifier: GO:0045242
Parent terms: is a tricarboxylic acid cycle heteromeric enzyme complex; is a oxidoreductase complex
